Organism: Mus musculus
Source: miEAA, GO Annotations indirect mature

microRNAs (56):
mmu-miR-19b-3p, mmu-miR-124-3p, mmu-miR-3473a, mmu-miR-185-5p, mmu-miR-9-5p, mmu-miR-30a-5p, mmu-miR-136-5p, mmu-miR-714, mmu-miR-669m-5p, mmu-miR-26a-5p, mmu-let-7b-5p, mmu-miR-125b-5p, mmu-miR-143-3p, mmu-miR-425-5p, mmu-miR-24-3p, mmu-miR-467f, mmu-miR-149-5p, mmu-miR-466n-3p, mmu-miR-30c-5p, mmu-miR-466j, mmu-miR-466c-3p, mmu-miR-466a-3p, mmu-miR-882, mmu-miR-466h-5p, mmu-miR-758-3p,
mmu-miR-466m-5p, mmu-miR-466f-3p, mmu-miR-466k, mmu-miR-344d-3p, mmu-miR-344e-3p, mmu-miR-541-5p, mmu-miR-1b-5p, mmu-miR-466b-3p, mmu-miR-466n-5p, mmu-miR-324-5p, mmu-miR-34b-5p, mmu-miR-466e-3p, mmu-miR-466p-3p, mmu-miR-669m-3p, mmu-miR-31-5p, mmu-miR-326-3p, mmu-miR-466i-5p, mmu-miR-741-3p, mmu-miR-410-3p, mmu-miR-297b-3p, mmu-miR-15a-5p, mmu-miR-340-5p, mmu-miR-466d-3p, mmu-miR-466m-3p, mmu-miR-467g,
mmu-miR-150-5p, mmu-miR-543-3p, mmu-miR-466d-5p, mmu-miR-466o-3p, mmu-miR-466l-5p, mmu-miR-181a-5p

microRNA set: positive regulation of vascular associated smooth muscle cell migration (GO:1904754)
